Transcription factor: HSFX1 (heat shock transcription factor family, X-linked 1)
Species: Homo sapiens
Database: ChEA3 tissue library, muscle
Content: genes co-expressed with the factor in samples of this tissue

Co-expressed genes (300):
TMEM185A, AMHR2, JUP, RABL6, APBB1, KLHDC8B, BAG6, PTPA, AJM1, ZNF219, TBKBP1, MGAT3, SYNGR1, HDAC5, SRF, TPRN, GBA2, SMG5, KLC4, DNAJB2, CCDC85C, TEAD3, FIZ1, CDIP1, ZNF319,
TAB1, MPND, CCDC183, PRDX2, CDC34, BAK1, ZNF821, TBC1D25, EFNA1, MCRS1, PTOV1, SCMH1, ABCD1, RNF5, PSKH1, MIGA2, SLC25A23, DPY19L2P3, MARK4, ZFTRAF1, BCAT2, ZBTB42, MYRF, PEX14, ROGDI,
SMARCD3, KRT8, ZER1, CTNNBIP1, CDK16, WNT11, RNF208, DAB2IP, FAM78A, AIFM1, RBM38, PPP1R26, DELE1, ACVR1B, HK1, PATZ1, ABTB2, REPIN1, SLC25A3, AGPAT1, HSDL1, CASKIN2, DMAC2, PPIF, TAF6L,
TMEM129, GTF3C5, CTB-60B18.23, MAPKAPK2, CABLES2, WDR6, DNAJC11, COL2A1, UBE2O, ZNF764, DCAF15, KCNN2, SAMD1, RNF44, ASPNAT, GET4, DDR1, CNPPD1, NFYC, FLOT2, FRS3, CCDC106, ZFAND3, KLHDC3, NKIRAS2,
MRPL10, RP11-216L13.17, GATA4, PNKD, LRRC14, NAA40, SMAP1, EVI5L, SLC35A4, SDR39U1, NT5M, ANAPC2, ATG9A, GPI, SNTA1, ALDH4A1, DIPK1B, NTF4, PTGES2, LDB1, TIMM17B, SARS2, CLDN9, KRABD3, IRF2BP1,
VPS37C, INPP5A, CITED4, ACTR1B, CACFD1, PICK1, HCN4, FXYD7, PAK4, TMEM141, ZNF512B, COMMD7, MOAP1, NCKIPSD, PIAS4, MED24, ZNF48, UBQLN2, ASH2L, NR2F6, RAB40C, ACTMAP, QARS, CPSF1, ATG4D,
TLE5, RASL10B, ADD1, PDHA1, SLC16A5, KDM4B, SLC33A2, BRPF3, GORASP1, EXTL3, MED16, SCYL1, THEM6, CCDC22, HGH1, FLOT1, IFNL4, TELO2, TMEM121B, RHOT2, RGL2, MLST8, TMEM94, DNAJC4, RNF167,
C10orf95, FAM234A, EZR, CDH3, TRH, UBQLN4, RXRB, SYNGR2, GOLGA2P7, INTS15, SNRPN, RHOBTB2, ZNF787, PBX2, CADM4, KCTD2, MUL1, CERS1, ZNF517, ARRDC1, PAIP1, C16orf96, ZNF467, R3HCC1, ACAA1,
DDX28, PMF1, MARK2, ANO8, VARS2, RCSD1, SLC26A6, NAXD, SPATA25, PRKCZ, IKZF4, ATP5F1B, MBD1, LGI2, ACOT2, ZNF672, PCIF1, GSK3A, WASH3P, TMUB1, HDAC11, NKX2-6, PPP1R13B, PPP1R16A, MKRN1,
CIB2, PPP6R1, GSTM4, FAHD2B, COQ8B, CA11, STRN4, EEFSEC, ZFYVE19, GATA5, PTH1R, GPRC5C, FO538757.1, ZNF853, TMEM86B, HDHD5, C8orf82, PPP2R1A, TUSC2, NEURL2, ENTREP1, ECI1, CTF1, SMAD6, HMCES,
ISYNA1, AC004754.3, DNM2, TAF6, APEH, CDKN1B, MCAT, SP2, FNTB, HSPB7, TMEM125, SCRN2, SSBP3, LAPTM4B, GCAT, FOXRED1, TOP3B, ZMYM3, VAMP2, PPT2, HSPBP1, PHC1, PGAP3, RALY, TMED1,
PNMA3, ARAF, HDHD3, PPP5C, MUS81, MTFR1L, KLHL25, IGSF3, SIRT3, KLHL22, CUEDC2, TSC22D4, ZNF362, DTX3, LYPLA2, TMEM201, ZNF444, MLLT1, MRPL38, TMEM161A, GPS1, MPL, CGNL1, TOLLIP, VDAC2
